WIP5 (AT1G51220) (part 2 of 2)
Arabidopsis thaliana, AGRIS AtRegNet

DAP-seq targets, PMID 27203113, continued:
AT5G46080, PCB2, AT1G56350, AT1G76530, CPC, AT5G66950, AT5G39471, AT5G35805, AT4G01355, AT4G23740, AT4G03630, AT5G63390, NIP5;1, AT2G18890, AT3G61670, BAG6, AT1G27040, AT4G05053, AT1G11920, GH9B13, AT3G18950, AT1G30350, XTH2, CYP38, U6-26,
KOB1, AT3G10210, AT3G31420, AT4G02030, AT5G46910, TUB2, AT5G07790, AT3G57580, AT2G07811, DCP5, AT1G35330, AT3G47660, AT1G79915, AT5G55131, AT5G49950, AT1G08165, AT5G15710, MYB41, AILP1, AT3G11405, BEL1, CCP3, AT1G60460, AT5G15008, AT1G56553,
RLK1, AT2G18690, STY17, AT2G19380, HDH, AT2G24170, AT1G75970, AT1G24062, UMAMIT15, UBA1, AT5G22090, AT5G56140, AT1G21990, MSR1, AT2G43871, AT3G14220, AT1G76700, CDC5, AT3G02510, FRA8, TRN1, AT5G41690, APX3, AT5G01070, EMB1270,
AT5G60760, AT5G19350, MYB76, AT5G22480, AT1G53370, ROPGEF14, EMB140, AT4G03490, AT3G54130, AT3G33055, AT3G25815, GTF2H2, AT3G22440, PGK, AT3G31314, AT1G65810, AT1G60370, SUMO1, CRK2, AT2G18876, IQD25, AT1G30016, AT5G54540, SCC3, AT5G04700,
AT5G49900, AT3G26470, AT3G55710, GRF2, AT5G53440, AT3G12977, AT5G24510, HMA1, AT3G52155, CLE10, AT1G49015, GC1, ATK2, AT1G11340, RSH1, AT3G42660, AT5G41265, AT2G10940, AT4G21323, AT4G16220, ATPMEPCRC, Phox3, DRS1, AT4G10430, AT3G58270,
APR1, DES1, AT2G04410, AT2G11970, AT4G01883, AT5G22430, AT1G69860, SGP2, DSK2, ATARD2, OXA1L, scpl40, cwINV6, CYP71B17, AT3G14580, GOX3, AT3G42557, CRCK1, AT4G18255, AT5G33175, AT5G58840, AT1G32570, MAP70-5, AT3G23540, TI1,
CDG1, AT3G25410, AT1G33770, AT3G60730, AT5G61940, SON1, FLN1, AT3G47890, AT1G49990, BIG, IRT2, AT1G28180, AT3G57830, AT4G34780, AT1G75670, AT5G04170, AT5G33390, TRZ3, AT4G08220, AUX1, ORG4, AT2G25255, BXL2, CPL2, SADHU8-1,
AT1G49000, PUM5, MCCB, SNC4, RLP9, CTR1, AT3G30745, AT2G02170, AT2G33160, AT4G10260, UBP23, AT1G17940, TIM9, AT1G79570, AT4G24100, DET3, AT5G49448, AT2G19390, AT5G13440, AT1G16690, OBP1, AT3G24750, MUG7, AT1G10610, AT2G46190,
AT2G25570, VPS28-2, AT3G10470, KUOX1, MYB47, GulLO7, URH1, AT5G58950, BGLU45, AT2G37830, AT3G58700, AMY2, AT4G32370, AT1G49380, PIP5K4, AT2G42140, AT4G17100, AT5G44495, AT2G40260, AT3G24518, ABCC1, AT1G30670, AT3G01380, AT5G43410, AT1G48820,
AT2G28360, AT3G45180, SLK3, AT1G22550, MIR161, AT2G45840, AT4G24265, GH9C1, AT1G41893, AT1G35990, SGR2, AT1G02260, AT1G24440, AT1G51890, AT1G22870, LIP1, AT1G15730, AT5G07640, AT4G24160, AT4G39900, AT4G11950, AT1G19840, AT1G21660, AT2G48030, AT1G70450,
NCED2, PLP3a, AT3G23480, AT2G05150, RNEE/G, AT2G40460, AT5G10460, RPA2, AT5G35605, AT5G66340, RNS2, AT5G07650, ALY3, ASG1, NRAMP1, HB20, AT5G27730, AT5G41630, AT2G01010, AT5G46420, ATGA2OX1, AT1G09440, AT1G67520, RPN12b, AT1G49590,
AT5G18590, AT5G28468, RAN1, GlcNAc1pUT2, AT1G56145, MYB107, AT5G27900, AT1G27190, PDF1B, LACS3, AT3G42727, BLH4, AT5G57410, AT5G38510, AT1G22970, HMA4, AT4G35263, AT5G50130, AT3G52630, AT1G69080, AT1G45234, KEA6, AtMT4a, AT5G04420, AT3G25630,
PLP6, AT4G26542, HMGS, AT5G20500, AT3G05152, AT3G61160, PXN, AT2G20650, M17, AT1G70880, AT4G36500, PRXIIF, AT2G34250, AT3G53270, AT3G26820, AT1G65990, AT3G47100, AT3G48550, AT2G41360, PCAP1, AT4G39860, SMC6A, HCAR, scpl31, AT1G10280,
GATA6, AT3G13674, ESL1, AT5G47060, GDI, PAA2, AT2G45290, AT1G37007, EDR2, PTAC17, PUMP1, AT5G16720, AT3G61980, AT3G46920, RXW8, HCA2, ATJ1, AT1G11160, MBP2, AT2G07704, AT5G12930, AT5G51890, ADK2, AT1G56130, CSLA03,
APL, AT1G68410, AT2G28605, AT3G28790, AT5G63040, AT5G23350, AT3G43430, AT4G02660, AT5G51590, AT3G53235, AT3G09320, DUO3, AT1G01448, FBP7, AT3G17580, AUD1, AT5G06590, EDA39, CAX6, AT4G32000, WAT1, AT4G38760, PLA2A, AT4G18840, AT2G37980,
TFIIIA, GTG2, MFDX2, AT1G02570, AT5G53451, AT3G48030, AT3G08840, AT5G19900, ARI3, AT1G61685, CLPP4, AT5G28465, PGR7, AT4G38840, AT3G61490, AGG3, IDD16, RABE1b, AT5G37442, AT4G04957, XEG113, AT5G32473, AT3G62240, AT1G13040, AT5G19510,
PGP10, AT5G51670, PGM3, AT2G27630, YSL4, AT5G18407, ABA3, FIB, NVL, AT1G17360, MYA1, ACR5, AT5G67350, AT3G47670, AT5G52970, AT4G28990, AT3G06962, AT3G07730, AT2G15780, CYP735A2, AT5G35970, AT2G33620, AT3G14060, CDPK9, AHG11,
ARK3, AT1G05960, AT5G32345, ATGP4, PTB3, AT5G01715, AT3G44784, TOC64-III, APG2, AT3G52690, AT1G64850, AT2G07390, HIPL2, AT2G35744, AT3G16175, AT1G28530, AT5G35430, ML1, HEMD, AT1G56210, AT1G61740, AT3G58050, PGM2, TBL10, AT5G32605,
AT2G46230, AT5G33259, AT5G27889, AT3G14830, ROT4, CDSP32, AT2G26455, AT5G05140, AT3G57680, AT4G37030, CBSX5, AT5G44170, LCAT3, AT4G14165, AT1G06560, AT2G38100, AT5G59270, AT3G15640, LPD1, AT1G10300, AT3G02690, AT5G25550, AT5G28910, AT3G50580, ARR6,
AT1G11280, AT3G33074, LUP2, OST1, AT5G61360, AT14A, HA3, WRKY53, AT3G51870, AT3G26260, AT1G74130, AT4G20880, AT4G14200, SUVH1, AT3G46350, AT5G46010, AT5G52410, AT3G29615, AT3G31320, RAB1C, STT3A, AT3G56180, AT4G31615, AT1G08315, DCL3,
TOR, TAF15, FMO, AT4G38200, EMB2753, CLPB4, SDD1, AT1G18050, AT3G04715, AT4G02140, UCH1, AT5G60350, ALPHA-VPE, CYCP4;1, AT2G03130, ARP4, KAN, AT2G01640, AGD6, ABCB11, AT1G54790, AT3G42200, AT2G35850, AT5G36980, AT1G02290,
AT5G59050, HB4, AT2G18190, AT4G08550, AT5G03900, AT4G03965, AT4G24440, SVL1, AT1G74580, AT1G50575, CIPK3, AT3G20640, ALE2, GT13, AT3G50030, AT4G10070, AT5G40710, AT1G68920, ALMT6, AT2G37070, AT3G15357, AT5G23110, AT3G50290, GATL4, DWA3,
AT1G62550, AT2G20790, AT3G56740, AT2G18969, CAT2, AT3G62060, AT1G09300, AT1G72800, AT1G68630, AT5G62340, AT5G65650, AT1G32420, AT5G09310, AT4G05087, CLT1, IPT8, XTH21, NFD2, AT4G11393, AT2G13145, AT5G52790, AT4G19180, AT2G14070, TRM19, AT1G67050,
AT4G11810, AT1G16570, TFL1, AT3G28270, AT1G02740, CRF4, AT3G05860, SVR3, EMB2758, EIL1, AT3G33058, AT3G30430, IRX15, CSP41A, AT5G49525, AT1G68907, AT5G58980, AT1G67850, SIC, AT3G10180, AT5G52130, TIC40, SWEET2, DPB2, HEC1,
ZPR4, AT2G36810, MES11, RTNLB3, AT4G17940, AT3G44793, AT1G33530, KCS6, CERK1, AT5G15120, AT2G10030, PMR5, AT1G11765, AT2G46060, AT2G25420, AT1G07990, AT2G38330, AT3G62350, DMT2, AUG1, AT3G22410, AT5G49580, AT1G11390, AT4G12710, AT1G31370,
SYP43, AT5G55896, AT1G61880, DAU1, AT5G12420, AT5G40382, AT2G14692, XRCC3, AT1G68620, HST, AT5G07505, AT4G34950, AT5G55830, CHX6A, AT5G23830, AT3G18880, AT5G49350, AT2G44925, AT2G28810, AT1G15120, GATA16, 5PTase14, AT3G02330, AT3G47910, AT1G64625,
AT5G15360, AT1G11655, AT5G63680, AT1G66210, LARP6c, AT5G33200, ABCC2, MCT1, AT1G11660, EMB2771, AT5G37030, AT3G48840, CER7, AT3G17250, AT1G51980, AT1G08270, AT4G03740, AT1G51320, AT2G30120, COL9, AT1G56140, AT5G37760, NAD-ME1, AT1G25390, AT1G62935,
AT1G30784, AT1G52560, GSTU23, AT5G22690, PR4, AT2G07550, AT5G35170, AT2G24440, AT1G42250, AT5G03330, AT1G09370, FLK, AT4G19970, AT3G02530, PRA1.G2, AT5G36260, AT1G77992, AT4G04460, AT5G26330, AT1G43770, AT3G16650, AT5G22020, AT4G39380, AT3G22450, WRKY20,
CDT1B, AT4G02610, AT1G30925, AT5G02440, LCR40, AT5G21970, AT2G07213, AT2G41980, SS1, MIR839, GLN1;4, AT1G13410, MGD2, AT1G03670, AT5G14460, AT1G56320, AT1G75290, AT1G13920, RIC7, BR6OX2, MYBL2, AT5G13070, AT1G74770, PAP1, CESA2,
CYP705A9, AT5G04250, AT2G27228, AT1G64355, PEX19-1, EDF3, NSP4, JKD, AT4G32930, AT1G64530, AT5G49390, GAUT2, AT5G56410, AT4G39795, AT3G45680, NPH3, AT1G43020, UNE4, AT1G76050, AT4G08850, AT5G38990, AT5G46460, AT1G27100, SDG2, AT4G16155,
AT2G13950, AT1G60545, ASPGA1, WRKY59, SMC5, AT5G08430, RPN10, DYW1, CBL10, AT1G22610, WRKY28, AT3G57070, BGAL5, AT1G53120, GBF6, MSRB2, CIPK25, BGAL10, AT3G08947, NAC084, ARF6, AT1G48405, AT5G49170, FRO6, AT1G07440,
AT4G11175, AT1G20970, GLTP2, BHLH32, TSF, AT1G24580, AT5G21222, CLPS5, NF-YC12, AT4G08160, MLO8, RLK902, MSRB9, SETH6, AT5G39070, NAC019, AT1G16670, AT1G23770, AT5G26233, AT3G43090, AT5G07800, AT4G13470, MIOX4, BET10, FAR5,
AT2G14370, MYB66, AT3G23970, CRR2, PIRL4, AT5G53830, AT5G16550, AT4G32470, AT1G76870, ARR3, SOM, AT1G50410, AT4G09810, AT2G10160, LOG1, Cpn60beta3, AT1G70860, G6PD5, AT4G06544, ATCSLB05, AT5G53800, AT5G35160, AT5G41950, AT3G56260, AT5G44690,
AT2G09994, AT1G06002, RANGAP2, RMA3, ERO2, AT1G24390, Hsp89.1, AT3G58570, AT1G65780, NAT8, ATP-PRT2, UNG, AT1G25570, AT2G37435, CHLM, HEMG2, AT4G03580, AT4G27610, CYSD1, AT4G16141, AT3G55646, AT5G63100, AT2G45100, AT1G26320, MYB4,
AT1G66330, G-TMT, AT4G24610, AT4G09640, AT3G28020, OVA9, AT3G59350, XIB, NET1A, GH9B8, AT1G37050, SUC1, SUS5, GH9B1, AT5G10278, AGL87, AT1G75200, AT3G10540, AT2G05830, AT1G76010, UNE17, KAT5, ANX1, AT3G26935, MP,
AT3G42806, XLG1, AT5G62627, AT2G16760, AT5G09500, AT2G13690, AT5G66930, VHA-A, AT4G08136, RLP20, AT2G19930, AT1G27520, AT1G10900, AT1G79470, AT5G18540, AT2G28720, SGR4, PARG2, AT5G42930, AT1G68670, AT4G19440, AT2G06540, AT4G14403, AT4G23090, AT2G31902,
IKU1, PUM4, AT2G03360, COX10, AT4G10970, AT1G56090, GLR1.4, AT1G52190, MIR166e, AT1G33811, AT3G54790, AT5G42860, AT2G20550, AT5G11850, AT4G17210, AT1G36630, CYP71A16, PDIL1-4, EMB2765, AT3G07290, AT3G44740, AT5G39785, UGT76E1, PYR4, AT3G44780,
AT4G29890, AT4G21260, AT1G53785, ACAT2, ATMAP4K ALPHA1, AT5G63150, GSTU4, AT4G39675, MIR420, AT3G26805, UMAMIT4, AT3G26990, ATMIN7, MIR393b, AT5G18362, ERF11, AT2G43860, UGT75B1, INDH, TET15, GYRA, UMAMIT47, PRR3, MUR1, AT1G30540,
AT5G65260, AT4G18335, RKF1, AT1G34110, STT3B, ORP2B, PMEAMT, AT1G07080, BCE2, MEKK3, AT2G45360, AT3G14200, AT2G32190, AT4G08090, AT2G38870, AT3G62220, AT3G17430, AT5G38240, AT3G23645, AT5G14890, RPA70B, VAR2, AT1G18420, SUB1, AT3G56610,
AT1G43835, BZIP25, AT1G48080, AT2G29210, PHO1;H1, AT2G16630, AT5G54145, ASG4, MIR166a, AT5G24060, AT1G24000, RABA5a, AT1G10417, RIN13, AT3G49420, NRAMP6, AT5G40450, GUT15, AT5G56730, AT5G25530, AT4G33960, AT1G09470, AT1G37035, AT4G17215, AT5G35555,
ERF4, IRX14, AT5G14210, AT1G44810, NUP155, AT1G04540, AT2G04170, SCO3, AT1G48550, RPS1, CTF18, LNO1, AT5G61970, LEA7, PROPEP6, AGP20, MEI1, AT3G28490, AT5G35353, AT3G07720, DCP1, AT1G44542, ABCB17, AT4G22290, AT5G25280,
AT2G34010, AT2G20740, PP2-A12, AT3G50150, BSK1, CRK7, AT4G36550, HHP3, AT3G07830, RPT2, ACI1, AT5G63010, AT1G35760, TCP15, AT4G04090, AT1G35630, LPPgamma, AT5G17930, AT2G46560, AT3G49410, LpxD1, AT3G30190, AT3G29185, AT3G61117, UMAMIT36,
CYP51G2, AT1G43690, AT5G32112, AT5G51795, AT4G17670, OBF5, NRT1.5, AGD2, AT1G13230, AT5G44417, AT5G51970, AT5G01110, APT4, AT5G67090, AT3G05230, AT4G01290, AT5G43710, AT5G39533, AT2G47895, AT5G53048, APD2, XLG2, AT4G14815, AT3G10970, EMB3143,
NDL2, AT4G03290, ABCG26, AT3G24460, ALDH3F1, PnsL1, SNOR95, BBX31, ANX2, FPA, XRN2, AT2G12470, AT3G23530, AT4G09840, SNL6, XIJ, CLE3, AT5G60130, AT2G07520, AT2G37750, AT3G09830, AT3G58140, AT2G23067, AT1G22490, MEE65,
AT2G44230, AT3G14280, RTM3, ASY3, AT4G02120, AHL18, AT3G50790, AT5G13260, CXE5, NRPB2, AT3G05900, AT1G05860, AT5G07980, INT1, AGO5, AT1G24230, SKS6, HIPP25, AT3G62529, AT4G03200, AT1G32630, AT5G25265, AT3G50400, AT3G06125, AT1G31110,
FBH4, AT3G42110, SK32, RCF3, CHR8, WRKY62, EMB269, AT2G28671, AT1G73050, CAC2, CSLC12, SMG7, AT5G59660, RABA3, SKS1, WIP4, AT1G41743, AT3G43420, KUP10, AT3G06770, AT3G30838, SPP1, AT4G15150, LOV1, AT1G47389,
FAP2, AT4G01200, PFK6, ATSRL1, AT3G10974, AT2G18830, AT3G13840, AT1G36150, AT5G63220, AT4G07965, DGL, RAD4, NUDX14, MIR399a, LCR39, AT3G45710, AT2G01023, AT5G40920, BSK9, RIN1, PARP1, BBX8, AT2G30060, AT3G45760, ACA10,
AT1G27461, AT4G31398, AT2G45220, FY, RTM2, AT3G30819, CKS2, AT3G03940, AT1G05840, AT5G52901, AT3G07640, AT1G09150, AT4G04404, AT5G54820, WPP2, PLA2-ALPHA, AT1G51810, AT4G13968, AT4G39420, WRKY55, SK1, AT2G17060, AT2G16225, AT4G06700, AT2G34670,
AT1G27900, AT1G04850, AT1G10050, AT3G02010, CPSF160, ABCG33, MMP, AT4G25890, PERK2, AT5G17650, AT2G46670, scpl2, AT2G17410, AT4G37900, AT3G63450, EBS1, AT2G42940, AT4G01490, AT3G44800, AT5G66010, AT5G67200, AT5G58410, IAA32, OASC, AT1G42703,
AT1G09390, AT3G11280, NMT1, LOG9, AT1G49250, AT1G16270, AT3G19780, XND1, RABA1g, SKOR, AT5G13560, NAC053, HSP70T-2, AT1G63080, AT4G20100, AT4G32640, AT1G21440, PIP5K9, SDG29, AT5G19890, AT1G31030, AT3G51370, SBP3, AT5G08420, AT4G30170,
AT1G08580, AT3G56408, AT4G33820, PYK10, NAC061, AT5G10455, AT3G47940, AT4G22310, AT1G13190, AT4G12050, AT2G24300, WRKY9, MYB111, AT5G16110, AT5G18470, SLY2, AT5G19090, AT1G33360, AT1G29880, AT3G02770, PIL5, BMY2, AT5G58810, NFXL1, NMD3,
AT5G16520, GLR2.7, AT2G06410, AT2G14950, AT4G33800, BGLU27, AT2G29710, AT1G33265, AT1G20500, TPR2, FRS8, STI, AT4G23364, AT4G30450, AT5G50290, CER1, VPS34, AT1G03620, EGL3, SPY, AT2G42650, AT4G06548, HOL2, AT1G34030, LEP,
AT1G12440, CEF, AT3G04830, AT1G20360, IPP1, ALDH2B7, CYP81H1, AIG2, AT5G05360, AT5G13980, EML3, NOP56, PGL1, AT1G23910, AT3G44050, RLP28, AT5G28180, AT5G35240, GRF1, UBC10, AT1G80810, AT2G21350, AT1G01490, AT2G40700, GUS3,
AT5G35580, AtCaN2, AT1G36070, SCPL15, AT3G38525, AT1G34060, EX2, AT1G21220, AT5G25625, RAD23B, UTR6, AT5G15010, AT5G16280, AT3G12340, AGP21, AT1G73020, U1A, BGAL14, AT1G15940, AT3G20730, NUA, AT1G33010, RPT4A, AT3G29740, AT5G44820,
AT3G13990, PP2-B12, AT1G74750, AT1G33660, AT3G45820, VHA-A2, AT2G14793, MYB52, AT3G04470, AT5G14360, AT1G67540, CLPR4, AT5G61340, AT3G10890, AT1G27435, AT3G11150, RTFL2, AT4G18970, AT1G22420, AT3G44870, AT5G47455, AT5G27300, AT5G37200, BZIP27, BEN1,
AT1G22410, AT1G68780, ABCG29, TMM, RIN2, AT5G47980, AT3G07930, AT2G48020, PUB49, AT1G21480, alpha-ADR, MIR156a, AT3G20620, AT2G36360, AT3G46770, AT1G67890, CYP71B14, AT1G48360, TDX, MYB108, AT5G17140, AT2G23200, AT1G14518, emb2731, AT1G71200,
AT1G78720, PKDM7D, AT2G38544, AT3G04181, AT4G33390, AT5G25430, AT2G06880, AT5G65840, ASML2, AT1G21065, AT4G31890, AT5G46840, BGAL9, BAT1, AT1G47570, AT2G31790, AT2G19540, AT5G14850, AT1G78400, AT5G13400, LBD11, AT4G19950, YUC6, HIS1-3, AT1G48510,
AT4G13050, AT2G14060, AT1G20990, AT1G26762, AT3G24535, SPK1, AT4G16970, CYP86C2, OPS, EDM2, RSR4, AT1G61030, MSL3, AT1G24560, AT4G07810, RABG1, AT5G26830, emb1211, AT3G61690, LBD2, ATCTH, ATCSLA09, AT1G18410, AT5G40680, AT1G51750,
AT5G59190, AT1G15060, AT1G36942, AT5G02021, AT3G15720, AT1G67270, AT5G23430, AT1G72060, AT4G06701, AT1G09290, AT3G19663, AT5G28524, AT2G25430, WNK10, AT2G07744, AT1G06550, AT4G29070, PMSR1, VAR1, GAE6, AT1G70720, PPa1, AT3G46890, AT3G45390, AT5G23490,
AT3G61300, AT4G13860, ARR4, SPHK2, AT4G32460, VPS9B, AT2G27775, AT1G63490, AT4G00755, PDH-E1 BETA, AT5G41420, AT5G22520, AT5G01740, ABCG12, RR20, MIR828, AT4G30993, AT3G02360, AT2G20050, AT4G01310, WRKY10, AT5G63640, AT3G01760, AT2G34150, AT4G15430,
AT1G67400, AT3G30405, AT4G04680, AT4G10320, MIR778, AT3G05170, AT3G42320, AT2G25320, AT5G46890, AT1G63850, MAF4, PHT4;3, SR30, AT4G32342, CRK12, AT4G30330, KCS8, CYP86C3, AT3G30843, CSLB06, WRKY69, AT5G28053, AT3G58390, MGP3, MES17,
AT3G24040, AT2G47480, AT1G68552, AT3G13010, AT5G15570, TPX1, ELP1, FAD6, AT1G49100, AT1G62320, SBE2.2, AT5G20260, AT1G75140, AT1G52390, AT4G34150, LHW, AT3G44005, AT5G11880, PLDGAMMA2, NEDD1, AT4G28397, AT1G29010, AT3G45830, AT4G05918, AT5G49180,
AT5G43040, AT5G03620, ARP6, AT4G03566, AT2G01260, AT3G30733, AT5G43830, CLE19, AOP1, HD2B, AT5G06010, MIRO1, AT3G49900, AT4G10420, TGG1, EML1, CLV3, MIR472, AT4G15030, AT5G67410, AT1G76400, AT1G52210, AT1G26300, AT4G13710, NEK3,
AT1G14600, AT3G13740, AGP6, AT2G17280
